Compound: DIHYDREXIDINE
Species: Homo sapiens
Database: DGIdb

Targets (7):
- CYP1A2 (cytochrome P450 family 1 subfamily A member 2): DTC
- CYP2D6 (cytochrome P450 family 2 subfamily D member 6 (gene/pseudogene)): DTC
- DRD1 (dopamine receptor D1): DTC, TTD
- DRD2 (dopamine receptor D2): DTC
- HSD17B10 (hydroxysteroid 17-beta dehydrogenase 10): DTC
- NFKB1 (nuclear factor kappa B subunit 1): DTC
- THPO (thrombopoietin): DTC
